Organism: Homo sapiens
Source: miEAA, NPInter mature

microRNAs (25):
- hsa-miR-770-5p
- hsa-miR-616-3p
- hsa-miR-320d
- hsa-miR-373-3p
- hsa-miR-376b-3p
- hsa-miR-596
- hsa-miR-151a-3p
- hsa-miR-758-3p
- hsa-miR-2113
- hsa-miR-30b-3p
- hsa-miR-1226-3p
- hsa-miR-1915-3p
- hsa-miR-571
- hsa-miR-653-5p
- hsa-miR-320c
- hsa-miR-320a-3p
- hsa-miR-935
- hsa-miR-4259
- hsa-miR-320b
- hsa-miR-183-3p
- hsa-miR-488-3p
- hsa-miR-376a-3p
- hsa-miR-671-3p
- hsa-miR-654-3p
- hsa-miR-451a

microRNA set: CYB5D2
